Organism: Caenorhabditis elegans
Source: WormEnrichr library Coexpression Predicted GO Biological Process 2018
Set type: genes predicted for the term from their co-expression with genes already linked to it

Genes (191):
moc-1, tbx-2, laf-1, algn-8, vbh-1, F30F8.9, dma-1, sgn-1, par-3, sqv-7, F57B9.1, chin-1, rgl-1, mrp-4, sgt-1, grld-1, hxk-1, rml-1, gfat-1, jbts-14, wee-1.3, nipi-4, hrpk-1, egl-46, efa-6,
unc-115, mafr-1, mex-1, hch-1, tbc-20, K12D12.5, lat-1, zipt-7.1, egl-38, hrdl-1, meg-2, arl-8, pas-1, nphp-1, rnp-8, rpn-1, pqn-51, npp-7, tmem-231, hmp-1, tbc-3, zwl-1, vab-1, srdf-3, mys-2,
bus-18, clk-2, sec-31, spe-39, puf-3, dab-1, ceh-22, elli-1, cdc-42, dhhc-4, sec-16A.1, arx-2, zif-1, F48F7.3, puf-6, ptr-2, clhm-1, nstp-10, lpr-6, unc-50, ntl-9, apx-1, wts-1, cgh-1, eipr-1,
mksr-2, skn-1, puf-5, sqv-5, unc-98, ehn-3, trpp-1, pos-1, cye-1, Y57A10A.31, npp-9, nprl-3, hmp-2, pup-2, cpg-2, mex-5, daz-1, ebp-1, cap-1, sqv-2, Y71F9AR.2, rab-11.1, lgl-1, cutc-1, gtf-2E1,
let-711, vacl-14, ran-3, C01F1.6, zipt-11, acl-6, gtf-2H3, gpd-4, asfl-1, oma-2, daf-19, nos-1, hbl-1, T09F5.1, gex-3, gld-1, C04G6.4, atf-2, zyg-11, idi-1, nfx-1, hlh-13, sao-1, dhhc-7, tdpt-1,
aat-3, unc-3, csk-1, ccz-1, mel-11, mlc-5, fsn-1, lim-7, spn-4, sec-61.A, ZK792.7, ntp-1, nhr-23, pfn-1, lgc-27, C04B4.2, mks-2, pig-1, ima-2, aph-1, mksr-1, samp-1, wip-1, odr-8, pygl-1,
mig-1, ebp-2, acl-11, ces-1, unc-71, B0205.4, ceh-34, mls-1, M04F3.5, rab-5, hrde-1, cpg-1, spk-1, abi-1, mbk-2, rin-1, imp-2, marc-3, cpar-1, rpt-1, bus-17, clh-5, air-1, unc-69, ifta-2,
uba-5, meg-1, let-92, uba-1, ari-2, cdc-48.1, pst-1, num-1, C33A11.2, tfg-1, tol-1, lst-4, unc-42, sel-11, bro-1, sup-17

Set: actin polymerization or depolymerization (GO:0008154)
